Organism: Mus musculus
Source: Enrichr library MGI Mammalian Phenotype Level 4 2024
Set type: genes associated with a phenotype
Resource: http://www.informatics.jax.org/

Genes (31):
Bcl2, Bcl6b, Ccr5, Ccr6, Cd274, Cd4, Cd44, Cdkn1a, Dock2, E2f1, Foxn1, Foxp3, Grap2, HLA-DMA, HLA-DQB1, Il1rn, Il21, Il2rg, Irf4, Jak3, Lat, Lck, Lepr, Mark2, Mir155,
Rasgrp1, Rorc, Satb1, Vav1, Zap70, Zbtb7b

Gene list: Abnormal CD4-positive, Alpha Beta T Cell Morphology MP:0002432
